Organism: Homo sapiens
Source: Harmonizome dataset GeneRIF Biological Term Annotations
Set type: biological term
Association: gene-biological term associations from literature-supported statements describing functions of genes
Measurement: association by literature curation

Genes (10):
CYP11B2 CA2 EPM2A ATP7A PEBP1 FKBP14 CTSL AFF1 CYP1A2 HLA-DRA

Gene list: aliphatic
